GO term: cell volume homeostasis
Species: Danio rerio
Database: Gene Ontology annotations
Description: Any process involved in maintaining the steady state of a cell's volume. The cell's volume refers to the three-dimensional space occupied by a cell.
Identifier: GO:0006884
Synonyms: regulation of cell volume
Parent terms: is a regulation of cell size; is a cellular homeostasis
Child terms with annotated genes: intracellular water homeostasis (2)
Aspect: biological process
Evidence codes: IEA electronic annotation; IMP mutant phenotype

Genes annotated directly (2):
- piezo1 (piezo type mechanosensitive ion channel component 1 (Er blood group)): acts upstream of or within, IMP PMID:23872304
- wnk3 (WNK lysine deficient protein kinase 3): involved in, IEA

Further genes annotated to more specific terms (2):
aqp11, aqp4
